GO0042383 sarcolemma
Rattus norvegicus, miEAA, miRWalk GO mature

microRNAs (12):
- rno-miR-133b-3p
- rno-miR-30a-3p
- rno-miR-100-5p
- rno-miR-99a-5p
- rno-miR-133a-3p
- rno-miR-29b-3p
- rno-miR-223-3p
- rno-miR-99b-5p
- rno-miR-383-5p
- rno-miR-1-3p
- rno-miR-328a-3p
- rno-miR-124-3p
